Relations of Homo sapiens TMEM131L in MSigDB transcription factor motif sets, through Pathway Commons

TMEM131L has its expression controlled by ETS2; FOXC1; HSF1; ITGAL; LEF1; POU2F1; RFX1; SP1; TAL1; TCF3; TFAP2A; TFAP2C; TFDP1.